Transcription factor: ZBTB46 (zinc finger and BTB domain containing 46)
Species: Homo sapiens
Database: ChEA3 tissue library, cervix
Content: genes co-expressed with the factor in samples of this tissue

Co-expressed genes (300):
HSD11B2, NAA60, E2F4, LMNTD2, CTD-2575K13.6, NOL12, CFAP410, ZNF710, TGFBR3L, CHRM1, CD101, NUDT14, HOXA6, PPP1R9B, HOXD3, NRG2, SLC12A5, SULT1A2, ANTXRL, CDK3, PAX9, ZP3RP, SVIL2P, CSPG4P13, OR8T1P,
GPS2, RAB3A, RP11-551L14.8, BMP8A, DEXI, GRAMD1A, RP1-302G2.5, PRPH, LA16C-60H5.7, ZNRF1, RP4-777O23.3, THAP3, PYY2, AK1, ZBTB45, NRN1L, ST6GALNAC6, LMAN1L, AC027682.1, SPAAR, SLC7A4, AP000347.4, SIGLEC16, KRTAP5-2, KCNK4,
SPNS1, SMPDL3B, SELENON, RGS6, MBLAC1, CYP4F12, RP11-574K11.31, BEND3P3, RP11-322E11.6, TRIOBP, CLEC3B, CSPG4, RP11-343C2.9, RP11-55J15.2, OVCA2, SLC25A18, LIAT1, KCTD14, RP13-726E6.2, RP11-193F5.4, VPS11, TSSK2, FOXD3, SLC22A31, CD99P1,
ESRRAP2, DRC11L, RP11-10K17.3, MATN1, YPEL3, SERGEF, RP11-69H7.2, RP3-465N24.5, RP11-123K3.4, RP11-894J14.5, ALX3, C1QTNF3-AMACR, RPTN, RPL13AP25, LGI4, POLDIP2, XXBAC-BPG181B23.6, UBXN8, ENPP7P8, C14orf180, ANG, RP11-23J9.6, NRXN2, SSPOP, SMIM10L2B,
RAB43, RP11-795F19.5, ENPP7P7, ADRB3, PINK1, CCM2L, RP11-77K12.5, CDIPTOSP, RPL13, BTNL10P, RP11-763B22.3, RP1-37E16.12, CALCB, ANKFN1, C20orf204, RP11-343C2.7, ST7, RPL23AP51, KCTD21, MICE, RP11-81A22.5, SKOR1, ORAI3, C1QTNF9B, STAB2,
KDM8, RP11-6B6.3, LBX2, CSPG4P10, ABHD16A, SIGLEC22P, GPR146, ADGRF5, ZNF316, RAB40AL, TEX14BP, PDXDC1, FAM86FP, AF011889.5, CFAP99, RP11-505K9.4, CD177, RGS5, AP002884.2, AMPD2, ANKRD20A18P, IFITM4P, CYP4F35P, RP11-309L24.4, TTC36,
ENHO, TMEM61, CTC-250P20.2, SMIM35, RP11-690I21.3, RP11-686G8.1, RP11-106M3.2, RP11-195F19.5, RIOX1, MUC3A, CSPG4P11, FAM86HP, RP3-391O22.3, PLAC9, IGKV2D-28, SCGB2A2, NR2E3, RP11-96C23.11, SIGLEC6, GFER, CPLX3, RIPOR1, ERICH6, FAM90A2P, TMEM139,
RP13-33H18.1, RP11-141C7.2, FAM86KP, PPIEL, KRTDAP, TREH, RP11-402G3.3, RP11-403P17.5, IGHE, RPL13P6, STRIP1, AC005779.2, KRT8P46, SNX18P26, LRCOL1, RP11-307N16.6, AC093724.2, CA7, PRR13P1, RP11-848G14.2, PLP1, DSG1, SPDYE18, RP11-104G3.2, ALDH3B2,
NKAPP1, TBC1D26, BP-2171C21.2, NUPR2, NKX6-2, SRD5A3, BMS1P7, SHISA6, CYP4F24P, AL365273.1, RP11-478C6.2, RTL1, TMEM132C, RPS21P4, TAS2R12P, TEN1, EDN3, TSPEAR, AC007875.2, NRXN1, LDC1P, PRSS51, ADAM20P1, CEACAM20, PNOC,
CDR1, ACR, RP11-986G18.3, RP11-303G3.6, C16orf46, CH17-385C13.2, CTD-2547E10.6, PPP2R2D, ITLN2, AC025263.3, TDH, CRHBP, AC090958.5, ZNF57, AC130709.1, FAM3D, ZNF727, RP11-206L10.8, MYBPC1, RP11-574E24.3, TMEM238L, RP11-134G8.6, NUS1P2, SULT1A3, GLUD1P2,
KRT18P60, RP11-402G3.5, ACKR5, LA16C-306E5.2, MS4A15, IGKJ1, CH17-13I23.3, TRGV2, MIPEPP3, RP11-23J9.7, RAB44, PPP1R2P6, PFN1P6, RP11-506K19.1, UBE2Q2P6, IGKJ2, IDSP1, IGKJ4, PKHD1L1, TUBA3D, ANTXRLP1, CFAP47, RSU1P3, AC144568.4, RP11-369J21.13,
TRGV1, RP11-231C14.6, CADM3, FXYD2, GRIFIN, RAB6C-AS1, OR5BT1P, ERICH3, ENDOU, CCL27, PFN1P4, ACSM5P1, MUC22, UGT2A3, MRPL42P4, ANKRD20A5P, REG3A, CTD-2285G11.1, RP11-403I13.9, AP000304.12, MBL3P, PPP1R2P2, TMEM191B, PRSS2, RP11-433C9.3
